Curated Gene Ontology annotations of one organism
Evidence codes: ISS sequence or structural similarity

axon (cellular component, GO:0030424)
- Chrna7_1 (Neuronal acetylcholine receptor subunit alpha-7): located in, ISS (part of midbrain; part of diencephalic nucleus; part of neuropil)

cytoplasm (cellular component, GO:0005737)
- Eif2s1 (Eukaryotic translation initiation factor 2 subunit 1): located in, ISS
- Hsp90aa1 (Histidine kinase/HSP90-like ATPase domain-containing protein): located in, ISS
- Cygb1 (superoxide dismutase): located in, ISS (part of pigmented layer of retina; part of outer plexiform layer of retina; part of retinal ganglion cell; part of camera-type eye photoreceptor cell)
- Chrna7_1: located in, ISS (part of midbrain; part of diencephalic nucleus; part of neuropil)

dendrite (cellular component, GO:0030425)
- Chrna7_1: located in, ISS (part of midbrain; part of diencephalic nucleus; part of neuropil)

extracellular region (cellular component, GO:0005576)
- Mstn (Growth/differentiation factor 8): located in, ISS
- Igfbp2 (Thyroglobulin type-1 domain-containing protein): located in, ISS

nucleus (cellular component, GO:0005634)
- Hsp90aa1: located in, ISS
- Esr1 (Estrogen receptor): located in, ISS (part of left ovary; part of germinal epithelium of ovary; part of primordial ovarian follicle; part of granulosa cell layer; part of right ovary)

perikaryon (cellular component, GO:0043204)
- Chrna7_1: located in, ISS (part of midbrain; part of diencephalic nucleus; part of neuropil)

DNA binding, bending (molecular function, GO:0008301)
- Hmgb1 (HMG box domain-containing protein): enables, ISS

bubble DNA binding (molecular function, GO:0000405)
- Hmgb1: enables, ISS

carbon monoxide binding (molecular function, GO:0070025)
- Cygb1: enables, ISS

four-way junction DNA binding (molecular function, GO:0000400)
- Hmgb1: enables, ISS

nuclear estrogen receptor activity (molecular function, GO:0030284)
- Esr1: enables, ISS

oxygen binding (molecular function, GO:0019825)
- Cygb1: enables, ISS

supercoiled DNA binding (molecular function, GO:0097100)
- Hmgb1: enables, ISS

DNA geometric change (biological process, GO:0032392)
- Hmgb1: involved in, ISS

activation of GTPase activity (biological process, GO:0090630)
- Sdc4 (Syndecan): involved in, ISS

muscle cell proliferation (biological process, GO:0033002)
- Mstn: involved in, ISS

negative regulation of myoblast proliferation (biological process, GO:2000818)
- Mstn: involved in, ISS

negative regulation of satellite cell differentiation (biological process, GO:1902725)
- Mstn: involved in, ISS
- Sdc4: involved in, ISS

negative regulation of skeletal muscle satellite cell proliferation (biological process, GO:1902723)
- Mstn: involved in, ISS
- Sdc4: involved in, ISS

positive regulation of gene expression (biological process, GO:0010628)
- Esr1: involved in, ISS

positive regulation of protein localization to plasma membrane (biological process, GO:1903078)
- Sdc4: involved in, ISS

positive regulation of protein tyrosine kinase activity (biological process, GO:0061098)
- Sdc4: involved in, ISS

regulation of protein localization to plasma membrane (biological process, GO:1903076)
- Sdc4: involved in, ISS

response to antibiotic (biological process, GO:0046677)
- Hsp90aa1: involved in, ISS

response to cold (biological process, GO:0009409)
- Hsp90aa1: involved in, ISS

response to heat (biological process, GO:0009408)
- Hsp90aa1: involved in, ISS

skeletal muscle satellite cell migration (biological process, GO:1902766)
- Sdc4: involved in, ISS

wound healing, spreading of cells (biological process, GO:0044319)
- Sdc4: involved in, ISS

Organism: Haliaeetus albicilla
